GO term: tRNA acetylation
Species: Rattus norvegicus
Database: Gene Ontology annotations
Description: The modification of tRNA structure by addition of an acetyl group to tRNA. An acetyl group is CH3CO-, derived from acetic [ethanoic] acid.
Identifier: GO:0051391
Parent terms: is a tRNA modification; is a RNA acetylation
Aspect: biological process
Evidence codes: IBA biological aspect of ancestor; IEA electronic annotation

Genes annotated directly (1):
- Nat10 (N-acetyltransferase 10): involved in, IBA; IEA
